Organism: Mus musculus
Source: miEAA, miRWalk GO mature

microRNAs (37):
mmu-let-7b-5p mmu-miR-124-3p mmu-miR-125b-5p mmu-miR-133a-3p mmu-miR-133a-5p mmu-miR-134-5p mmu-miR-136-5p mmu-mir-137 mmu-miR-149-5p mmu-miR-155-5p mmu-miR-15a-5p mmu-miR-15b-5p mmu-miR-16-5p mmu-miR-17-5p mmu-miR-181a-5p mmu-miR-190a-5p mmu-miR-195a-5p mmu-miR-19b-3p mmu-miR-1a-3p mmu-miR-205-5p mmu-miR-223-3p mmu-miR-24-3p mmu-miR-26a-5p mmu-miR-297a-5p mmu-miR-301b-3p
mmu-miR-30e-5p mmu-miR-322-5p mmu-miR-324-3p mmu-miR-340-5p mmu-miR-34b-5p mmu-miR-362-5p mmu-miR-425-5p mmu-miR-451a mmu-miR-541-5p mmu-miR-758-3p mmu-miR-7b-5p mmu-miR-9-5p

microRNA set: GO0003924 gtpase activity
